Gene list: spinal muscular atrophies of childhood
Species: Homo sapiens
Database: Harmonizome dataset GAD Gene-Disease Associations
Description: A spinal muscular atrophy that is associated with the survival of motor neuron protein. (Human Disease Ontology, DOID_0060160)
Set type: disease
Association: gene-disease associations curated from genetic association studies
Measurement: genetic association by data aggregation from genome-wide association and other genetic association studies

Genes (7):
SMN1, NAIP, HSPG2, GTF2H2, SERF1A, SMN2, BIRC2
